# CDC42EP5

Organism: Homo sapiens
Source: Harmonizome dataset Pathway Commons Protein-Protein Interactions
Set type: interacting protein
Association: protein-protein associations from low-throughput or high-throughput protein-protein interaction data
Measurement: association by data aggregation

CDC42 effector protein (Rho GTPase binding) 5. Cell division control protein 42 (CDC42), a small Rho GTPase, regulates the formation of F-actin-containing structures through its interaction with the downstream effector proteins. The protein encoded by this gene is a member of the Borg (binder of Rho GTPases) family of CDC42 effector proteins. Borg family proteins contain a CRIB (Cdc42/Rac interactive-binding) domain. They bind to CDC42 and regulate its function negatively. The encoded protein may inhibit c-Jun N-terminal kinase (JNK) independently of CDC42 binding. The protein may also play a role in septin organization and inducing pseudopodia formation in fibroblasts [provided by RefSeq, Jul 2013] (NCBI Entrez Gene Database, 148170)

Genes (2):
- CDC42 (cell division cycle 42)
- SEPTIN7 (septin 7)

Link: http://www.ncbi.nlm.nih.gov/gene/148170
